Hereditary retinoblastoma ORPHA:357027
Homo sapiens, Enrichr library Orphanet Augmented 2021

Set type: genes associated with a disease
Resource: http://www.orphadata.org/

Genes (102):
UBE3A TRIM24 TIA1 MOB1B MATR3 FEM1B LRRC40 CTDSPL2 MBTD1 ZNF260 CRABP1 PANK3 KDM1A PLEKHA8 SPSB4 PBRM1 KPNA3 ARID2 GTF2I SACS GABPA ZNF730 ATF2 TMSB15A CSDE1
ZNF423 KLHL23 CCNJ TOP2B HNRNPU SPAST CUL3 PURG TCF12 KDM3B SMC3 PHF6 FUBP1 TNKS2 RAD21 PDS5B CEP170 MEX3B SMARCAD1 MYCN N4BP2 CPXM1 XPR1 TET1 NUDT21
PAQR3 CBX5 MIB1 RFX7 CREB1 OBI1 KRAS ZNF92 HS2ST1 SLC7A3 PIK3C2A VANGL2 C18orf54 CAPRIN1 ZMYM4 SOCS4 XRCC5 CRISPLD1 ATRX ARL5B TXNDC16 RIF1 LCORL ZNF644 NREP
SCYL2 DICER1 ZNF678 EXOC5 MSH2 CRACD TRIM71 MIER3 G3BP2 RAP2A SMARCA5 ST8SIA2 KIF5B ZNF711 TMEFF1 PIKFYVE CASD1 TNKS IREB2 HDAC2 NLK ZMYM2 CKAP2 QSER1 KIDINS220
RB1 LTN1
